Organism: Homo sapiens
Source: miEAA, miRWalk GO mature

microRNAs (38):
hsa-let-7b-5p, hsa-let-7e-5p, hsa-miR-1-3p, hsa-miR-1226-3p, hsa-miR-124-3p, hsa-miR-125b-5p, hsa-miR-130b-5p, hsa-miR-132-3p, hsa-miR-138-5p, hsa-miR-145-5p, hsa-miR-155-5p, hsa-miR-16-5p, hsa-miR-186-5p, hsa-miR-194-5p, hsa-miR-196a-5p, hsa-miR-200a-3p, hsa-miR-204-5p, hsa-miR-206, hsa-miR-214-3p, hsa-miR-221-3p, hsa-miR-222-3p, hsa-miR-23b-3p, hsa-miR-27b-5p, hsa-miR-30a-5p, hsa-miR-30c-5p,
hsa-miR-320a-3p, hsa-miR-320b, hsa-miR-331-3p, hsa-miR-335-5p, hsa-miR-342-3p, hsa-miR-34a-5p, hsa-miR-532-3p, hsa-miR-559, hsa-miR-615-3p, hsa-miR-661, hsa-miR-744-5p, hsa-miR-9-5p, hsa-miR-93-3p

microRNA set: GO0005916 fascia adherens
